cardiac chamber formation
Mus musculus, Gene Ontology annotations

The developmental process pertaining to the initial formation of a cardiac chamber from unspecified parts. A cardiac chamber is an enclosed cavity within the heart.

Identifier: GO:0003207
Synonyms: heart chamber formation
Parent terms: is a anatomical structure formation involved in morphogenesis; part of cardiac chamber morphogenesis
Child terms with annotated genes: cardiac atrium formation (2); cardiac ventricle formation (9)
Aspect: biological process
Evidence codes: IMP mutant phenotype

Genes annotated directly (3):
- Ednra (endothelin receptor type A): involved in, IMP PMID:20929948
- Notch1 (notch 1): involved in, IMP PMID:20890042
- Tbx20 (T-box 20): acts upstream of or within, IMP PMID:19661464 | involved in, IMP PMID:15901664

Further genes annotated to more specific terms (9):
Bmp2 Hand1 Smarcd3 Mef2c Tbx5 Mesp1 Pcdha9 Nkx2-5 Hand2
